Organism: Homo sapiens
Source: miEAA, NPInter mature

microRNAs (40):
hsa-miR-582-3p, hsa-miR-1243, hsa-miR-196a-3p, hsa-miR-135a-5p, hsa-miR-598-3p, hsa-miR-636, hsa-miR-1244, hsa-miR-3158-3p, hsa-miR-675-3p, hsa-miR-149-3p, hsa-miR-548g-3p, hsa-miR-2909, hsa-miR-653-5p, hsa-miR-30d-3p, hsa-miR-3119, hsa-miR-1914-3p, hsa-miR-27a-3p, hsa-miR-141-3p, hsa-miR-485-3p, hsa-miR-520f-3p, hsa-miR-4318, hsa-miR-4307, hsa-miR-33a-3p, hsa-miR-487a-3p, hsa-miR-154-3p,
hsa-miR-3116, hsa-miR-205-3p, hsa-miR-1296-5p, hsa-miR-30e-3p, hsa-miR-30a-3p, hsa-miR-218-1-3p, hsa-miR-1279, hsa-miR-98-5p, hsa-miR-543, hsa-miR-196b-3p, hsa-miR-3140-3p, hsa-miR-222-3p, hsa-miR-892a, hsa-miR-3145-3p, hsa-miR-3149

microRNA set: TOX3
